Organism: Caenorhabditis elegans
Source: Gene Ontology annotations
Aspect: biological process
Evidence codes: IEA electronic annotation

Genes annotated directly (1):
- cul-1 (Cullin-1): involved in, IEA

Further genes annotated to more specific terms (68):
- djr-1.2 (Glutathione-independent glyoxalase DJR-1.2)
- ubc-12 (NEDD8-conjugating enzyme ubc-12)
- gale-1 (UDP-glucose 4-epimerase)
- sesn-1 (Sestrin homolog)
- uri-1 (Unconventional prefoldin RPB5 interactor)
- sorf-1 (Suppressor of organelle fusion 1)
- ppm-1.A (Protein phosphatase ppm-1.A)
- F54B3.1 (Protein SZT2)
- spv-1 (F-BAR domain-containing protein;Spermathecal Physiology Variant)
- hpl-1 (Chromobox protein homolog hpl-1)
- pde-4 (Phosphodiesterase;putative 3',5'-cyclic-AMP phosphodiesterase pde-4)
- K07B1.7 (G-patch domain-containing protein)
- rbx-1 (RING-box protein 1)
- gap-3 (Ras-GAP domain-containing protein;SH2 domain-containing protein)
- pmk-1 (Mitogen-activated protein kinase pmk-1)
- W09H1.1 (DSPc domain-containing protein;Tyrosine-protein phosphatase domain-containing protein)
- fsn-1 (F-box/SPRY domain-containing protein 1)
- slmp-1 (FHA domain-containing protein)
- knl-1 (Outer kinetochore KNL1 complex subunit knl-1)
- tap-1 (TGF-beta-activated kinase 1 and MAP3K7-binding protein 1)
- gei-4 (BZIP domain-containing protein)
- dpl-1 (Transcription factor dpl-1)
- puf-8 (PUM-HD domain-containing protein)
- ula-1 (NEDD8-activating enzyme E1 regulatory subunit)
- egl-4 (cGMP-dependent protein kinase;cGMP-dependent protein kinase egl-4)
- pde-2 (putative 3',5'-cyclic phosphodiesterase pde-2)
- nprl-2 (Nitrogen permease regulator 2)
- skr-7 (Skp1-related protein)
- pdi-6 (Protein disulfide-isomerase A6 homolog)
- chd-3 (Chromodomain-helicase-DNA-binding protein 3 homolog)
- ned-8 (Ubiquitin-like protein NEDD8)
- sra-13 (Serpentine receptor class alpha-13)
- pde-1 (Phosphodiesterase;putative 3',5'-cyclic phosphodiesterase pde-1)
- vhp-1 (Tyrosine-protein phosphatase vhp-1;protein-tyrosine-phosphatase)
- aak-1 (5'-AMP-activated protein kinase catalytic subunit alpha-1)
- farl-11 (DUF3402 domain-containing protein;Far11/STRP C-terminal domain-containing protein)
- hpl-2 (Chromobox protein homolog hpl-2)
- lip-1 (Dual specificity protein phosphatase lip-1)
- Y77E11A.12 (GRAM domain-containing protein)
- abl-1 (F-actin binding domain-containing protein;Tyrosine-protein kinase;Tyrosine-protein kinase abl-1)
- magu-4 (PDZ domain-containing protein)
- prmt-5 (Protein arginine N-methyltransferase 5)
- gei-17 (E3 SUMO-protein ligase gei-17)
- lin-15B (Protein lin-15B)
- efl-1 (E2F/DP family winged-helix DNA-binding domain-containing protein)
- gap-1 (C2 domain-containing protein;GTPase Activating Protein family;Ras GTPase-activating protein gap-1)
- rfl-1 (NEDD8-activating enzyme E1 catalytic subunit)
- gap-2 (Ras GTPase-activating protein gap-2)
- sek-1 (Dual specificity mitogen-activated protein kinase kinase sek-1)
- rga-8 (Rho-GAP domain-containing protein)
- skr-1 (Skp1-related protein)
- smk-1 (Serine/threonine-protein phosphatase 4 regulatory subunit 3-like central domain-containing protein)
- kbrl-1 (NF-kappa-B inhibitor-interacting Ras-like protein)
- pde-6 (Phosphodiesterase;putative 3',5'-cyclic phosphodiesterase pde-6)
- aak-2 (5'-AMP-activated protein kinase catalytic subunit alpha-2)
- rpm-1 (E3 ubiquitin-protein ligase rpm-1)
- nprl-3 (GATOR complex protein NPRL3)
- polh-1 (DNA polymerase eta)
- hda-1 (Histone deacetylase 1)
- lrk-1 (Leucine-rich repeat serine/threonine-protein kinase 1)
- crml-1 (CARMIL pleckstrin homology domain-containing protein)
- pde-3 (Phosphodiesterase;putative 3',5'-cyclic phosphodiesterase pde-3)
- atx-3 (Ataxin-3 homolog)
- nck-1 (NCK (Non-Catalytic region of tyrosine Kinase) adaptor protein family)
- pde-5 (putative 3',5'-cyclic phosphodiesterase pde-5)
- djr-1.1 (Glutathione-independent glyoxalase DJR-1.1)
- riok-1 (Serine/threonine-protein kinase RIO1)
- stam-1 (Signal transducing adapter molecule 1)

GO term: negative regulation of intracellular signal transduction
Any process that stops, prevents or reduces the frequency, rate or extent of intracellular signal transduction.
Identifier: GO:1902532
Synonyms: down regulation of intracellular signal transduction; down regulation of intracellular signaling chain; down-regulation of intracellular signal transduction; down-regulation of intracellular signaling chain; downregulation of intracellular signal transduction; downregulation of intracellular signaling chain
Parent terms: is a negative regulation of signal transduction; is a regulation of intracellular signal transduction
Regulates: negatively regulates intracellular signal transduction
Child terms with annotated genes: negative regulation of TOR signaling (7); negative regulation of hippo signaling (3); negative regulation of cytoplasmic pattern recognition receptor signaling pathway (2); negative regulation of canonical NF-kappaB signal transduction (1); negative regulation of MAPK cascade (9); negative regulation of calcium-mediated signaling (1); negative regulation of small GTPase mediated signal transduction (16); negative regulation of phosphatidylinositol 3-kinase/protein kinase B signal transduction (1); negative regulation of stress-activated protein kinase signaling cascade (1); negative regulation of cAMP/PKA signal transduction (6); negative regulation of endoplasmic reticulum unfolded protein response (3); negative regulation of signal transduction by p53 class mediator (10); negative regulation of cell cycle checkpoint (4); negative regulation of intrinsic apoptotic signaling pathway (10)
